Organism: Homo sapiens
Source: Harmonizome dataset Pathway Commons Protein-Protein Interactions
Set type: interacting protein
Association: protein-protein associations from low-throughput or high-throughput protein-protein interaction data
Measurement: association by data aggregation

Genes (9):
- PDCD5 (programmed cell death 5)
- CCT2 (chaperonin containing TCP1 subunit 2)
- NRF1 (nuclear respiratory factor 1)
- IGBP1 (immunoglobulin binding protein 1)
- WDR77 (WD repeat domain 77)
- UBC (ubiquitin C)
- CCT3 (chaperonin containing TCP1 subunit 3)
- ELAVL1 (ELAV like RNA binding protein 1)
- CCT7 (chaperonin containing TCP1 subunit 7)

Gene list: PDCL3
phosducin-like 3. This gene encodes a member of the phosducin-like protein family and is a putative modulator of heterotrimeric G proteins. The protein shares extensive amino acid sequence homology with phosducin. Members of the phosducin-like protein family have been shown to bind to the beta-gamma subunits of G proteins. [provided by RefSeq, Jul 2008] (NCBI Entrez Gene Database, 79031)
Link: http://www.ncbi.nlm.nih.gov/gene/79031
